microRNA set: deltoid tuberosity development (GO:0035993)
Species: Homo sapiens
Database: miEAA, GO Annotations indirect mature

microRNAs (11):
- hsa-miR-5583-3p
- hsa-miR-5692c
- hsa-miR-374b-5p
- hsa-miR-494-3p
- hsa-let-7i-5p
- hsa-miR-377-3p
- hsa-miR-374a-5p
- hsa-miR-5692b
- hsa-miR-369-3p
- hsa-miR-4517
- hsa-miR-153-5p
